Organism: Saccharomyces cerevisiae S288C
Source: Gene Ontology annotations
Aspect: biological process
Evidence codes: IBA biological aspect of ancestor; IEA electronic annotation; IMP mutant phenotype

Genes annotated directly (4):
- RRN7 (Rrn7p): involved in, IEA
- SPT15 (TATA-binding protein): involved in, IMP PMID:8895657
- RRN11 (Rrn11p): involved in, IEA
- RPA49 (DNA-directed RNA polymerase I subunit RPA49): involved in, IBA

Complexes and other annotated entities (1):
- RNA polymerase I core factor complex: involved in, IEA

GO term: RNA polymerase I preinitiation complex assembly
The formation of a large multiprotein-DNA complex that self-assembles on gene promoter through the sequential recruitment of the general initiation factors that compose the preinitiation complex (PIC) (which includes including UBF, SL1, RRN3 and TBP in human). The PIC engages RNA polymerase I on its DNA template strand and sparks polymerization of the first few RNA nucleotides.
Identifier: GO:0001188
Synonyms: RNA polymerase I transcriptional preinitiation complex assembly
Parent terms: is a transcription preinitiation complex assembly; part of transcription initiation at RNA polymerase I promoter
